spastic ataxia 5
Danio rerio, Alliance of Genome Resources disease annotations

A spastic ataxia that is characterized by early onset of cerebellar ataxia, spasticity, oculomotor apraxia, dystonia and myoclonic epilepsy, has material basis in homozygous mutation in the AFG3L2 gene on chromosome 18p11.

Identifier: DOID:0050944
Synonyms: early-onset spastic ataxia-myoclonic epilepsy-neuropathy syndrome; spastic ataxia 5, autosomal recessive; SPAX5
Parent terms: is a autosomal recessive disease; is a spastic ataxia
Evidence codes: IEA electronic annotation

Associated genes (1):
- afg3l2 (AFG3 like matrix AAA peptidase subunit 2): implicated via orthology, IEA based on AFG3L2 (Hsa)
